retinol O-fatty-acyltransferase activity
Xenopus tropicalis, Gene Ontology annotations

Catalysis of the reaction: acyl-CoA + retinol = CoA + retinyl ester.

Identifier: GO:0050252
Parent terms: is a acyltransferase activity, transferring groups other than amino-acyl groups
Aspect: molecular function
Evidence codes: IEA electronic annotation

Genes annotated directly (2):
- dgat2 (diacylglycerol O-acyltransferase 2): enables, IEA
- dgat1 (diacylglycerol O-acyltransferase 1): enables, IEA
